Organism: Saccharomyces cerevisiae S288C
Source: Saccharomyces Genome Database phenotype annotations

Genes whose perturbation gives this phenotype (79):
- SCJ1 (Scj1p): null, heterozygous diploid, systematic mutation set PMID:14718172
- MIC26 (Mic26p): null, heterozygous diploid, systematic mutation set PMID:14718172
- ECO1 (Eco1p): null, heterozygous diploid, systematic mutation set PMID:14718172
- RIM2 (Rim2p): null, heterozygous diploid, systematic mutation set PMID:14718172
- SRB4 (Srb4p): null, heterozygous diploid, systematic mutation set PMID:14718172
- KRE1 (Kre1p): null, heterozygous diploid, systematic mutation set PMID:14718172
- FCP1 (protein serine/threonine phosphatase): null, heterozygous diploid, systematic mutation set PMID:14718172
- CAB5 (putative dephospho-CoA kinase): null, heterozygous diploid, systematic mutation set PMID:14718172
- ARD1 (peptide alpha-N-acetyltransferase complex A subunit ARD1): null, heterozygous diploid, systematic mutation set PMID:14718172
- HIS6 (1-(5-phosphoribosyl)-5- ((5-phosphoribosylamino)methylideneamino)imidazole-4-carboxamide isomerase HIS6): null, heterozygous diploid, systematic mutation set PMID:14718172
- AIM29 (Aim29p): null, heterozygous diploid, systematic mutation set PMID:14718172
- FUN30 (DNA-dependent ATPase FUN30): null, heterozygous diploid, systematic mutation set PMID:14718172
- REF2 (RNA-processing protein REF2): null, heterozygous diploid, systematic mutation set PMID:14718172
- PHD1 (Phd1p): null, heterozygous diploid, systematic mutation set PMID:14718172
- YER188W (uncharacterized protein): null, heterozygous diploid, systematic mutation set PMID:14718172
- SMY1 (Smy1p): null, heterozygous diploid, systematic mutation set PMID:14718172
- YLL053C (uncharacterized protein): null, heterozygous diploid, systematic mutation set PMID:14718172
- BIO2 (biotin synthase): null, heterozygous diploid, systematic mutation set PMID:14718172
- ADR1 (DNA-binding transcription factor ADR1): null, heterozygous diploid, systematic mutation set PMID:14718172
- CUS2 (U2 snRNP complex subunit CUS2): null, heterozygous diploid, systematic mutation set PMID:14718172
- RPL8A (60S ribosomal protein eL8 RPL8A): null, heterozygous diploid, systematic mutation set PMID:14718172
- YEF3 (translation elongation factor EF-3): null, heterozygous diploid, systematic mutation set PMID:14718172
- YDR249C (uncharacterized protein): null, heterozygous diploid, systematic mutation set PMID:14718172
- YOR1 (ATP-binding cassette transporter YOR1): null, heterozygous diploid, systematic mutation set PMID:14718172
- RCK2 (serine/threonine protein kinase RCK2): null, heterozygous diploid, systematic mutation set PMID:14718172
- TOM40 (TOM complex pore protein TOM40): null, heterozygous diploid, systematic mutation set PMID:14718172
- FUS1 (Fus1p): null, heterozygous diploid, systematic mutation set PMID:14718172
- YKL222C (uncharacterized protein): null, heterozygous diploid, systematic mutation set PMID:14718172
- RBP95 (RNA-binding ribosome assembly factor RBP95): null, heterozygous diploid, systematic mutation set PMID:14718172
- YLR400W: null, heterozygous diploid, systematic mutation set PMID:14718172
- AIM23 (Aim23p): null, heterozygous diploid, systematic mutation set PMID:14718172
- ECM14 (putative metallocarboxypeptidase): null, heterozygous diploid, systematic mutation set PMID:14718172
- YGL069C: null, heterozygous diploid, systematic mutation set PMID:14718172
- YLR046C (uncharacterized protein): null, heterozygous diploid, systematic mutation set PMID:14718172
- MIT1 (Mit1p): null, heterozygous diploid, systematic mutation set PMID:14718172
- YEL008W (uncharacterized protein): null, heterozygous diploid, systematic mutation set PMID:14718172
- DLD3 (D-lactate dehydrogenase): null, heterozygous diploid, systematic mutation set PMID:14718172
- RRP1 (Rrp1p): null, heterozygous diploid, systematic mutation set PMID:14718172
- YGR017W (uncharacterized protein): null, heterozygous diploid, systematic mutation set PMID:14718172
- NEJ1 (Nej1p): null, heterozygous diploid, systematic mutation set PMID:14718172
- AMF1 (Amf1p): null, heterozygous diploid, systematic mutation set PMID:14718172
- YIR042C (uncharacterized protein): null, heterozygous diploid, systematic mutation set PMID:14718172
- TOS2 (Tos2p): null, heterozygous diploid, systematic mutation set PMID:14718172
- TDA2 (Tda2p): null, heterozygous diploid, systematic mutation set PMID:14718172
- CTK1 (cyclin-dependent serine/threonine protein kinase CTK1): null, heterozygous diploid, systematic mutation set PMID:14718172
- SAC1 (phosphatidylinositol-3-phosphatase SAC1): null, heterozygous diploid, systematic mutation set PMID:14718172
- CBR1 (cytochrome-b5 reductase): null, heterozygous diploid, systematic mutation set PMID:14718172
- YKT6 (palmitoyltransferase YKT6): null, heterozygous diploid, systematic mutation set PMID:14718172
- DFR1 (dihydrofolate reductase): null, heterozygous diploid, systematic mutation set PMID:14718172
- YLR317W: null, heterozygous diploid, systematic mutation set PMID:14718172
- MRPL9 (mitochondrial 54S ribosomal protein uL3m MRPL9): null, heterozygous diploid, systematic mutation set PMID:14718172
- ATG33 (Atg33p): null, heterozygous diploid, systematic mutation set PMID:14718172
- YKR033C: null, heterozygous diploid, systematic mutation set PMID:14718172
- URA1 (dihydroorotate dehydrogenase): null, heterozygous diploid, systematic mutation set PMID:14718172
- BOP2 (Bop2p): null, heterozygous diploid, systematic mutation set PMID:14718172
- PEX27 (Pex27p): null, heterozygous diploid, systematic mutation set PMID:14718172
- SPS22 (Sps22p): null, heterozygous diploid, systematic mutation set PMID:14718172
- IBD2 (Ibd2p): null, heterozygous diploid, systematic mutation set PMID:14718172
- BLI1 (Bli1p): null, heterozygous diploid, systematic mutation set PMID:14718172
- YGR073C: null, heterozygous diploid, systematic mutation set PMID:14718172
- TIR3 (Tir3p): null, heterozygous diploid, systematic mutation set PMID:14718172
- YCK1 (serine/threonine protein kinase YCK1): null, heterozygous diploid, systematic mutation set PMID:14718172
- RPA14 (DNA-directed RNA polymerase I subunit RPA14): null, heterozygous diploid, systematic mutation set PMID:14718172
- SUP35 (translation termination factor GTPase eRF3): null, heterozygous diploid, systematic mutation set PMID:14718172
- IMO32 (Imo32p): null, heterozygous diploid, systematic mutation set PMID:14718172
- HAP4 (transcription factor HAP4): null, heterozygous diploid, systematic mutation set PMID:14718172
- YKL070W (uncharacterized protein): null, heterozygous diploid, systematic mutation set PMID:14718172
- SKN7 (kinase-regulated stress-responsive transcription factor SKN7): null, heterozygous diploid, systematic mutation set PMID:14718172
- HYM1 (Hym1p): null, heterozygous diploid, systematic mutation set PMID:14718172
- SLY1 (syntaxin-binding protein): null, heterozygous diploid, systematic mutation set PMID:14718172
- MTE1 (Mte1p): null, heterozygous diploid, systematic mutation set PMID:14718172
- ERJ5 (Erj5p): null, heterozygous diploid, systematic mutation set PMID:14718172
- SEC17 (alpha-soluble NSF attachment protein SEC17): null, heterozygous diploid, systematic mutation set PMID:14718172
- ALY1 (Aly1p): null, heterozygous diploid, systematic mutation set PMID:14718172
- PIG2 (putative protein phosphatase regulator PIG2): null, heterozygous diploid, systematic mutation set PMID:14718172
- ZIP2 (Zip2p): null, heterozygous diploid, systematic mutation set PMID:14718172
- RPD3 (histone deacetylase RPD3): null, heterozygous diploid, systematic mutation set PMID:14718172
- PCT1 (choline-phosphate cytidylyltransferase): null, heterozygous diploid, systematic mutation set PMID:14718172
- YHR022C (uncharacterized protein): null, heterozygous diploid, systematic mutation set PMID:14718172

Phenotype: resistance to chemicals: decreased (erythromycin ethylsuccinate)
Parent terms: is a resistance to chemicals: decreased
